# long-chain fatty acid omega-hydroxylase activity

Organism: Mus musculus
Source: Gene Ontology annotations
Aspect: molecular function
Evidence codes: IEA electronic annotation; ISO sequence orthology; ISS sequence or structural similarity

Catalysis of the reaction: an omega-methyl-long-chain fatty acid + O2 + reduced [NADPH--hemoprotein reductase] = an omega-hydroxy-long-chain fatty acid + H+ + H2O + oxidized [NADPH--hemoprotein reductase]. A long-chain fatty acid has an aliphatic tail containing 13 to 22 carbons.

Genes annotated directly (4):
- Cyp2u1 (cytochrome P450, family 2, subfamily u, polypeptide 1): enables, IEA; ISS; ISO
- Cyp4a10 (cytochrome P450, family 4, subfamily a, polypeptide 10): enables, IEA; ISS; ISO
- Cyp1a1 (cytochrome P450, family 1, subfamily a, polypeptide 1): enables, IEA; ISO
- Cyp4v3 (cytochrome P450, family 4, subfamily v, polypeptide 3): enables, IEA

Genes annotated directly: enables, ISO (11):
Cyp4a29, Cyp4f40, Cyp4a32, Cyp4a12a, Cyp4f18, Cyp4f15, Cyp4a31, Cyp4a12b, Cyp4a30b, Cyp4a14, Cyp4f14

Identifier: GO:0102033
Parent terms: is a fatty acid omega-hydroxylase activity
